# PMC1904449__F3

Organism: Homo sapiens
Source: Harmonizome dataset PFOCR Pathway Figure Associations 2024
Set type: pathway
Association: protein-pathway associations extracted from figures in published literature
Measurement: association by literature curation

In silico modeling derived from Pathway Assist software analysis of differential gene expression in JRA neutrophils compared with healthy control subjects (Pathway Figure Optical Character Recognition, )

Genes (14):
ADM, CD83, CDA, FES, FOSB, GNLY, GSR, HLA-DRA, MCL1, PTMA, RALA, SCAP, TNF, TNFSF13B

Study: PMC1904449
Link: https://pfocr.wikipathways.org/figures/PMC1904449__F3.html
